# Skin (part 2 of 6)

Organism: Homo sapiens
Source: Enrichr library Jensen TISSUES
Set type: genes or proteins expressed in a tissue or cell type
Resource: http://tissues.jensenlab.org/

Genes, continued:
CIPC, CIRBP, CIROZ, CIRSR, CISD1, CISD2, CISD3, CISH, CIT, CITED1, CITED2, CITED4, CIZ1, CKAP2, CKAP2L, CKAP4, CKAP5, CKB, CKLF, CKMT1B, CKS1B, CKS2, CLASP1, CLASP2, CLASRP,
CLBA1, CLCA2, CLCA4, CLCC1, CLCF1, CLCN2, CLCN3, CLCN4, CLCN5, CLCN6, CLCN7, CLDN1, CLDN11, CLDN12, CLDN15, CLDN16, CLDN18, CLDN3, CLDN4, CLDN5, CLDN6, CLDN7, CLDN8, CLDN9, CLDND1,
CLEC10A, CLEC11A, CLEC14A, CLEC16A, CLEC18C, CLEC1A, CLEC2A, CLEC2B, CLEC2D, CLEC2L, CLEC3B, CLEC4A, CLEC4C, CLEC4D, CLEC4E, CLEC4F, CLEC4M, CLEC7A, CLHC1, CLIC1, CLIC2, CLIC3, CLIC4, CLIC6, CLINT1,
CLIP1, CLIP2, CLIP3, CLIP4, CLK1, CLK2, CLK3, CLK4, CLMB, CLMN, CLMP, CLN3, CLN5, CLN6, CLN8, CLNK, CLNS1A, CLOCK, CLP1, CLPB, CLPP, CLPS, CLPSL2, CLPTM1, CLPTM1L,
CLPX, CLRN1, CLSTN1, CLSTN3, CLTA, CLTB, CLTC, CLTCL1, CLTRN, CLU, CLUH, CLUL1, CLVS2, CLXN, CLYBL, CMA1, CMAS, CMBL, CMC1, CMC2, CMC4, CMIP, CMKLR1, CMKLR2, CMPK1,
CMPK2, CMSS1, CMTM1, CMTM2, CMTM3, CMTM4, CMTM5, CMTM6, CMTM7, CMTM8, CMTR1, CMTR2, CMYA5, CNBD1, CNBD2, CNBP, CNDP2, CNEP1R1, CNFN, CNGA1, CNGB3, CNIH1, CNIH2, CNIH3, CNIH4,
CNKSR1, CNKSR2, CNKSR3, CNMD, CNN1, CNN2, CNN3, CNNM1, CNNM2, CNNM3, CNNM4, CNOT1, CNOT10, CNOT11, CNOT12, CNOT2, CNOT3, CNOT4, CNOT6, CNOT6L, CNOT7, CNOT8, CNOT9, CNP, CNPPD1,
CNPY1, CNPY2, CNPY3, CNPY4, CNR1, CNR2, CNRIP1, CNST, CNTD1, CNTF, CNTFR, CNTLN, CNTN1, CNTN2, CNTN3, CNTN4, CNTN5, CNTNAP1, CNTNAP3, CNTNAP3B, CNTNAP4, CNTRL, CNTROB, COA1, COA3,
COA4, COA5, COA6, COA7, COASY, COBL, COBLL1, COCH, COG1, COG2, COG3, COG4, COG5, COG6, COG7, COG8, COIL, COL10A1, COL11A1, COL12A1, COL13A1, COL14A1, COL15A1, COL16A1, COL17A1,
COL18A1, COL19A1, COL1A1, COL1A2, COL20A1, COL21A1, COL22A1, COL23A1, COL24A1, COL25A1, COL27A1, COL28A1, COL2A1, COL3A1, COL4A1, COL4A2, COL4A5, COL4A6, COL5A1, COL5A2, COL5A3, COL6A1, COL6A2, COL6A3, COL6A5,
COL6A6, COL7A1, COL8A1, COL8A2, COL9A2, COL9A3, COLEC10, COLEC11, COLEC12, COLGALT1, COLGALT2, COLQ, COMMD1, COMMD10, COMMD2, COMMD3, COMMD4, COMMD5, COMMD6, COMMD7, COMMD8, COMMD9, COMP, COMT, COMTD1,
COP1, COPA, COPB1, COPB2, COPE, COPG1, COPG2, COPRS, COPS2, COPS3, COPS4, COPS5, COPS6, COPS7A, COPS7B, COPS8, COPS9, COPZ1, COPZ2, COQ10A, COQ10B, COQ2, COQ3, COQ4, COQ5,
COQ6, COQ7, COQ8A, COQ8B, COQ9, CORIN, CORO1A, CORO1B, CORO1C, CORO2A, CORO2B, CORO6, CORO7-PAM16, COTL1, COX10, COX11, COX14, COX15, COX16, COX17, COX18, COX20, COX4I1, COX4I2, COX5A,
COX5B, COX6A1, COX6A1P2, COX6B1, COX6B2, COX6C, COX7A1, COX7A2, COX7A2L, COX7B, COX7C, COX8A, COX8C, COXFA4, COXFA4L2, COXFA4L3, CP, CPA1, CPA3, CPA4, CPAMD8, CPAP, CPD, CPE, CPEB1,
CPEB2, CPEB3, CPEB4, CPED1, CPLANE1, CPLANE2, CPM, CPN2, CPNE1, CPNE2, CPNE3, CPNE4, CPNE5, CPNE6, CPNE7, CPNE8, CPNE9, CPOX, CPPED1, CPQ, CPS1, CPSF1, CPSF2, CPSF3, CPSF4,
CPSF4L, CPSF6, CPSF7, CPT1A, CPT1B, CPT1C, CPT2, CPTP, CPVL, CPXM1, CPXM2, CR1, CR2, CRABP1, CRABP2, CRACD, CRACDL, CRACR2A, CRACR2B, CRADD, CRAMP1, CRAT, CRB3, CRBN, CRCP,
CRCT1, CREB1, CREB3, CREB3L1, CREB3L2, CREB3L3, CREB3L4, CREBBP, CREBL2, CREBRF, CREBZF, CREG1, CRELD1, CRELD2, CREM, CRH, CRHBP, CRHR1, CRIM1, CRIP1, CRIP2, CRIP3, CRIPAK, CRIPT, CRISP3,
CRISPLD1, CRISPLD2, CRK, CRKL, CRLF1, CRLF3, CRLS1, CRMP1, CRNKL1, CRNN, CROCC, CROT, CRP, CRPPA, CRTAC1, CRTAM, CRTAP, CRTC1, CRTC2, CRTC3, CRX, CRY1, CRY2, CRYAB, CRYBA2,
CRYBB3, CRYBG1, CRYBG2, CRYBG3, CRYGD, CRYGS, CRYL1, CRYM, CRYZ, CRYZL1, CS, CSAD, CSDC2, CSDE1, CSE1L, CSF1, CSF1R, CSF2RA, CSF2RB, CSF3R, CSGALNACT1, CSGALNACT2, CSHL1, CSK, CSKMT,
CSMD2, CSMD3, CSN2, CSNK1A1, CSNK1D, CSNK1E, CSNK1G1, CSNK1G2, CSNK1G3, CSNK2A1, CSNK2A2, CSNK2B, CSPG4, CSPP1, CSRNP1, CSRNP2, CSRNP3, CSRP1, CSRP2, CST1, CST2, CST3, CST4, CST6, CST7,
CST9, CSTA, CSTB, CSTF1, CSTF2, CSTF2T, CSTF3, CSTPP1, CT45A1, CT45A2, CT45A5, CT47A12, CT47A2, CT47B1, CT83, CTAGE1, CTAGE4, CTAGE8, CTBP1, CTBP2, CTBS, CTC1, CTCF, CTDNEP1, CTDP1,
CTDSP1, CTDSP2, CTDSPL, CTDSPL2, CTF1, CTH, CTHRC1, CTIF, CTNNA1, CTNNA2, CTNNA3, CTNNAL1, CTNNB1, CTNNBIP1, CTNNBL1, CTNND1, CTNS, CTPS1, CTPS2, CTR9, CTSA, CTSB, CTSC, CTSD, CTSF,
CTSG, CTSH, CTSK, CTSL, CTSS, CTSV, CTSW, CTSZ, CTTN, CTTNBP2, CTTNBP2NL, CTU1, CTU2, CTXN1, CTXN2, CUBN, CUEDC1, CUEDC2, CUL1, CUL2, CUL3, CUL4A, CUL4B, CUL5, CUL7,
CUL9, CUTA, CUTC, CUX1, CUX2, CWC22, CWC25, CWC27, CWF19L1, CWF19L2, CWH43, CX3CL1, CX3CR1, CXADR, CXCL1, CXCL12, CXCL14, CXCL16, CXCL8, CXCL9, CXCR1, CXCR2, CXCR4, CXCR5, CXorf38,
CXorf58, CXorf66, CXXC1, CXXC5, CYB561, CYB561A3, CYB561D1, CYB561D2, CYB5A, CYB5B, CYB5D1, CYB5D2, CYB5R1, CYB5R2, CYB5R3, CYB5R4, CYB5R5, CYBA, CYBB, CYBC1, CYBRD1, CYC1, CYCS, CYFIP1, CYFIP2,
CYGB, CYLC1, CYLD, CYP1A1, CYP1B1, CYP20A1, CYP24A1, CYP26B1, CYP27A1, CYP27C1, CYP2A13, CYP2A7, CYP2B6, CYP2C18, CYP2C9, CYP2D6, CYP2E1, CYP2J2, CYP2R1, CYP2S1, CYP2U1, CYP2W1, CYP39A1, CYP3A4, CYP3A5,
CYP46A1, CYP4B1, CYP4F11, CYP4F12, CYP4F2, CYP4F22, CYP4F3, CYP4V2, CYP4X1, CYP4Z1, CYP51A1, CYP7B1, CYREN, CYRIA, CYRIB, CYSLTR1, CYSLTR2, CYSRT1, CYSTM1, CYTH1, CYTH2, CYTH3, CYTH4, CYTIP, CYTL1,
CYYR1, CZIB, D2HGDH, D3DNK7, D6RB28, D6REZ9, D6RHG8, DAAM1, DAAM2, DAB1, DAB2, DAB2IP, DACH1, DACH2, DACT2, DACT3, DAD1, DAG1, DAGLB, DALRD3, DAND5, DAO, DAOA, DAP, DAP3,
DAPK1, DAPK2, DAPK3, DAPL1, DAPP1, DARS1, DARS2, DAW1, DAXX, DAZAP1, DAZAP2, DBF4, DBF4B, DBI, DBN1, DBNDD1, DBNDD2, DBNL, DBP, DBR1, DBT, DBX1, DCAF1, DCAF10, DCAF11,
DCAF12, DCAF12L1, DCAF12L2, DCAF13, DCAF15, DCAF16, DCAF17, DCAF4, DCAF4L1, DCAF5, DCAF6, DCAF7, DCAF8, DCAF8L1, DCAKD, DCBLD1, DCBLD2, DCC, DCD, DCDC1, DCDC2, DCHS1, DCHS2, DCK, DCLK1,
DCLK2, DCLK3, DCLRE1A, DCLRE1B, DCLRE1C, DCN, DCP1B, DCP2, DCPH1, DCPS, DCST1, DCST2, DCT, DCTD, DCTN1, DCTN2, DCTN3, DCTN4, DCTN5, DCTN6, DCTPP1, DCUN1D1, DCUN1D2, DCUN1D3, DCUN1D4,
DCUN1D5, DCXR, DDA1, DDAH1, DDAH2, DDB1, DDB2, DDC, DDHD1, DDHD2, DDI2, DDIAS, DDIT3, DDIT4, DDIT4L, DDO, DDOST, DDR1, DDR2, DDRGK1, DDT, DDTL, DDX1, DDX10, DDX17,
DDX18, DDX19A, DDX19B, DDX20, DDX21, DDX23, DDX24, DDX25, DDX27, DDX28, DDX31, DDX39A, DDX39B, DDX3X, DDX3Y, DDX41, DDX42, DDX43, DDX46, DDX47, DDX49, DDX5, DDX50, DDX51, DDX52,
DDX53, DDX54, DDX55, DDX56, DDX59, DDX6, DDX60, DDX60L, DEAF1, DECR1, DECR2, DEDD, DEDD2, DEF6, DEF8, DEFA1B, DEFA3, DEFA4, DEFA5, DEFB1, DEFB106B, DEFB108B, DEFB114, DEFB119, DEFB121,
DEFB127, DEFB129, DEFB131A, DEFB133, DEGS1, DEGS2, DEK, DELE1, DEMA1, DENND10, DENND1A, DENND1B, DENND1C, DENND2A, DENND2B, DENND2C, DENND2D, DENND3, DENND4A, DENND4B, DENND4C, DENND5A, DENND5B, DENND6A, DENND6B,
DENR, DEPDC1, DEPDC1B, DEPDC4, DEPDC5, DEPDC7, DEPP1, DEPTOR, DERA, DERL1, DERL2, DERL3, DES, DESI1, DESI2, DET1, DEUP1, DEXI, DFFA, DFFB, DGAT1, DGAT2, DGAT2L6, DGCR2, DGCR6,
DGCR6L, DGCR8, DGKA, DGKD, DGKE, DGKH, DGKQ, DGKZ, DGLUCY, DGUOK, DHAS1, DHCR24, DHCR7, DHDDS, DHDH, DHFR, DHFR2, DHH, DHODH, DHPS, DHRS1, DHRS11, DHRS12, DHRS2, DHRS3,
DHRS4, DHRS4L2, DHRS7, DHRS7B, DHRS7C, DHRS9, DHRSX, DHTKD1, DHX15, DHX16, DHX29, DHX30, DHX32, DHX33, DHX34, DHX35, DHX36, DHX37, DHX38, DHX40, DHX57, DHX58, DHX8, DHX9, DIABLO,
DIAPH1, DIAPH2, DIAPH3, DICER1, DIDO1, DIMT1, DIO2, DIP2A, DIP2B, DIP2C, DIP2C-AS1, DIPK1A, DIPK1B, DIPK1C, DIPK2A, DIPK2B, DIRAS1, DIRAS2, DIRAS3, DIRC1, DIS3, DIS3L, DIS3L2, DISC1, DISP1,
DISP3, DIXDC1, DKC1, DKFZP666M039, DKFZP667F0711, DKK1, DKK2, DKK3, DLAT, DLC1, DLD, DLEC1, DLEU1, DLEU2L, DLG1, DLG2, DLG3, DLG4, DLG5, DLGAP1, DLGAP2, DLGAP4, DLGAP5, DLK2, DLL1,
DLL3, DLL4, DLST, DLX2, DLX3, DLX4, DLX5, DLX6, DMAC1, DMAC2, DMAC2L, DMAP1, DMBX1, DMC1, DMD, DMGDH, DMKN, DMP1, DMPK, DMRT2, DMRT3, DMRTA1, DMRTA2, DMRTB1, DMRTC2,
DMTF1, DMTN, DMWD, DMXL1, DMXL2, DNA2, DNAAF1, DNAAF10, DNAAF2, DNAAF3, DNAAF5, DNAAF6, DNAAF9, DNAH1, DNAH10, DNAH14, DNAH17, DNAH3, DNAH5, DNAH6, DNAH7, DNAH8, DNAI1, DNAI2, DNAI3,
DNAJA1, DNAJA2, DNAJA3, DNAJA4, DNAJB1, DNAJB11, DNAJB12, DNAJB14, DNAJB2, DNAJB4, DNAJB5, DNAJB6, DNAJB7, DNAJB9, DNAJC1, DNAJC10, DNAJC11, DNAJC12, DNAJC13, DNAJC14, DNAJC15, DNAJC16, DNAJC17, DNAJC18, DNAJC19,
DNAJC2, DNAJC21, DNAJC24, DNAJC27, DNAJC28, DNAJC3, DNAJC30, DNAJC4, DNAJC5, DNAJC5G, DNAJC6, DNAJC7, DNAJC8, DNAJC9, DNAL4, DNASE1, DNASE1L1, DNASE1L2, DNASE1L3, DNASE2, DNER, DNHD1, DNLZ, DNM1, DNM1L,
DNM2, DNM3, DNMBP, DNMT1, DNMT3A, DNMT3B, DNMT3L, DNPEP, DNPH1, DNTTIP1, DNTTIP2, DOCK1, DOCK10, DOCK11, DOCK2, DOCK3, DOCK4, DOCK5, DOCK6, DOCK7, DOCK8, DOCK8-AS1, DOCK9, DOHH, DOK1,
DOK2, DOK3, DOK4, DOK6, DOK7, DOLK, DOLPP1, DOP1A, DOP1B, DORIP1, DOT1L, DPAGT1, DPCD, DPEP2, DPF2, DPH1, DPH2, DPH3, DPH5, DPH6, DPH7, DPM1, DPM2, DPM3, DPP10,
DPP4, DPP6, DPP7, DPP8, DPP9, DPPA2, DPPA3, DPPA4, DPPA5, DPT, DPY19L1, DPY19L2, DPY19L3, DPY19L4, DPY30, DPYD, DPYS, DPYSL2, DPYSL3, DPYSL4, DPYSL5, DQX1, DR1, DRAM1, DRAM2,
DRAP1, DRAXIN, DRC1, DRC10, DRC11, DRC12, DRC2, DRC3, DRC4, DRC5, DRC7, DRC8, DRC9, DRD1, DRD5, DRG1, DRG2, DRGX, DRICH1, DROSHA, DSC1, DSC2, DSC3, DSCAML1, DSCC1,
DSCR4, DSCR8, DSE, DSEL, DSG1, DSG2, DSG3, DSG4, DSN1, DSP, DSPP, DST, DSTN, DSTYK, DTD1, DTD2, DTHD1, DTL, DTNB, DTNBP1, DTWD1, DTWD2, DTX1, DTX3, DTX3L,
DTX4, DTYMK, DUOX1, DUOX2, DUOXA1, DUOXA2, DUS1L, DUS2, DUS3L, DUS4L, DUSP1, DUSP10, DUSP11, DUSP12, DUSP14, DUSP15, DUSP16, DUSP18, DUSP2, DUSP22, DUSP23, DUSP26, DUSP28, DUSP3, DUSP4,
DUSP5, DUSP6, DUSP7, DUSP8, DUT, DVL1, DVL2, DVL3, DXO, DYDC1, DYDC2, DYM, DYNC1H1, DYNC1I1, DYNC1I2, DYNC1LI1, DYNC1LI2, DYNC2H1, DYNC2I1, DYNC2I2, DYNC2LI1, DYNLL1, DYNLL2, DYNLRB1, DYNLRB2,
DYNLT1, DYNLT2, DYNLT2B, DYNLT3, DYNLT5, DYRK1A, DYRK1B, DYRK2, DYRK4, DYSF, DZANK1, DZIP1, DZIP1L, DZIP3, E2F1, E2F2, E2F3, E2F4, E2F5, E2F6, E2F8, E4F1, E7EM73, E7EN36, E7ENX8,
E7EP86, E7EPV4, E7EQL1, E7ES44, E9PAM4, E9PJI5, EAF1, EAPP, EARS2, EBAG9, EBF1, EBF3, EBF4, EBI3, EBNA1BP2, EBP, EBPL, ECD, ECE1, ECE2, ECH1, ECHDC1, ECHDC2, ECHDC3, ECHS1,
ECI1, ECI2, ECM1, ECM2, ECPAS, ECRG4, ECSIT, ECT2, ECT2L, EDA, EDA2R, EDAR, EDARADD, EDC3, EDC4, EDDM3B, EDEM1, EDEM2, EDEM3, EDF1, EDIL3, EDN1, EDN2, EDNRA, EDNRB,
EDRF1, EEA1, EED, EEF1A1, EEF1A2, EEF1AKMT1, EEF1AKMT2, EEF1AKMT3, EEF1B2, EEF1D, EEF1E1, EEF2, EEF2K, EEF2KMT, EEFSEC, EEIG1, EEIG2, EEPD1, EFCAB10, EFCAB11, EFCAB12, EFCAB13, EFCAB14, EFCAB3, EFCAB5,
EFCAB6, EFCAB7, EFCAB8, EFCAB9, EFCC1, EFEMP1, EFEMP2, EFHC1, EFHC2, EFHD1, EFHD2, EFL1, EFNA1, EFNA2, EFNA4, EFNA5, EFNB1, EFNB2, EFNB3, EFR3A, EFS, EFTUD2, EGFL7, EGFL8, EGFLAM,
EGFR, EGLN1, EGLN3, EGR1, EGR2, EGR3, EGR4, EHBP1, EHBP1L1, EHD1, EHD2, EHD3, EHD4, EHF, EHHADH, EHMT1, EHMT2, EI24, EID2, EID2B, EIF1, EIF1AD, EIF1AX, EIF1AY, EIF1B,
EIF2A, EIF2AK1, EIF2AK2, EIF2AK3, EIF2AK4, EIF2B1, EIF2B2, EIF2B3, EIF2B4, EIF2B5, EIF2D, EIF2S1, EIF2S2, EIF2S3, EIF2S3B, EIF3A, EIF3B, EIF3C, EIF3CL, EIF3D, EIF3E, EIF3F, EIF3G, EIF3H, EIF3I,
EIF3J, EIF3K, EIF3L, EIF3M, EIF4A1, EIF4A2, EIF4A3, EIF4B, EIF4E, EIF4E2, EIF4E3, EIF4EBP1, EIF4EBP2, EIF4EBP3, EIF4ENIF1, EIF4G1, EIF4G2, EIF4G3, EIF4H, EIF5, EIF5A, EIF5A2, EIF5B, EIF6, EIPR1,
ELAC1, ELAC2, ELANE, ELAPOR1, ELAPOR2, ELAVL1, ELAVL3, ELF1, ELF2, ELF3, ELF4, ELK1, ELK3, ELK4, ELL, ELL2, ELL3, ELMO1, ELMO2, ELMO3, ELMOD1, ELMOD2, ELMOD3, ELN, ELOA,
ELOA2, ELOA3BP, ELOA3P, ELOB, ELOC, ELOF1, ELOVL1, ELOVL2, ELOVL3, ELOVL4, ELOVL5, ELOVL6, ELOVL7, ELP1, ELP2, ELP3, ELP4, ELP5, ELP6, ELSPBP1, EMB, EMC1, EMC10, EMC2, EMC3,
EMC4, EMC6, EMC7, EMC8, EMC9, EMCN, EMD, EME1, EME2, EMID1, EMILIN1, EMILIN2, EMILIN3, EML1, EML2, EML3, EML4, EML5, EML6, EMP1, EMP2, EMP3, EMSY, EMX1, EMX2,
EN1, EN2, ENAH, ENAM, ENC1, ENDOD1, ENDOG, ENDOU, ENDOV, ENG, ENGASE, ENHO, ENKD1, ENKUR, ENO1, ENO2, ENO3, ENO4, ENOPH1, ENOSF1, ENOX1, ENOX2, ENPP1, ENPP2, ENPP4,
ENPP6, ENSA, ENTHD1, ENTPD1, ENTPD2, ENTPD3, ENTPD4, ENTPD5, ENTPD6, ENTPD7, ENTPD8, ENTR1, ENTREP1, ENTREP2, ENTREP3, ENY2, EOGT, EOLA1, EOMES, EP300, EP400, EP400P1, EPAS1, EPB41, EPB41L1,
EPB41L2, EPB41L3, EPB41L4A, EPB41L4B, EPB41L5, EPC1, EPC2, EPCAM, EPCIP, EPG5, EPHA1, EPHA10, EPHA2, EPHA3, EPHA4, EPHA6, EPHA7, EPHA8, EPHB1, EPHB2, EPHB3, EPHB4, EPHB6, EPHX1, EPHX2,
EPHX3, EPHX4, EPM2A, EPM2AIP1, EPN1, EPN2, EPN3, EPO, EPOP, EPPK1, EPRS1, EPS15, EPS15L1, EPS8, EPS8L1, EPS8L2, EPS8L3, EPSTI1, EPYC, ERAL1, ERAP1, ERAP2, ERBB2, ERBB3, ERBB4,
ERBIN, ERC1, ERC2, ERCC1, ERCC2, ERCC3, ERCC4, ERCC5, ERCC6L, ERCC6L2, ERCC8, EREG, ERF, ERG, ERG28, ERGIC1, ERGIC2, ERGIC3, ERH, ERI1, ERI2, ERI3, ERICH1, ERICH2, ERICH4,
ERICH5, ERICH6B, ERLEC1, ERLIN1, ERLIN2, ERMAP, ERMARD, ERMP1, ERN1, ERN2, ERO1A, ERO1B, ERP29, ERP44, ERRFI1, ERV3-1, ESAM, ESCO1, ESCO2, ESD, ESF1, ESPL1, ESPN, ESPNL, ESR2,
ESRP1, ESRP2, ESRRA, ESS2, ESYT1, ESYT2, ESYT3, ETAA1, ETF1, ETFA, ETFB, ETFDH, ETFRF1, ETHE1, ETNK1, ETNK2, ETS1, ETS2, ETV3, ETV4, ETV5, ETV6, ETV7, EVA1A, EVA1B,
EVA1C, EVC, EVC2, EVI2A, EVI2B, EVI5, EVI5L, EVL, EVPL, EVPLL, EVX2, EWSR1, EXD1, EXD2, EXD3, EXO1, EXO5, EXOC1, EXOC2, EXOC3, EXOC3-AS1, EXOC3L1, EXOC3L2, EXOC3L4, EXOC4,
EXOC5, EXOC6, EXOC6B, EXOC7, EXOC8, EXOG, EXOSC1, EXOSC10, EXOSC2, EXOSC3, EXOSC4, EXOSC5, EXOSC6, EXOSC7, EXOSC8, EXOSC9, EXPH5, EXT1, EXT2, EXTL1, EXTL2, EXTL3, EYA2, EYA3, EYA4,
EZH1, EZH2, EZHIP, EZR, F10, F11R, F12, F13A1, F2, F2R, F2RL1, F2RL2, F2Z313, F3, F5H2M6, F5H5A5, F5H697, F5H7K9, F5H898, F7, F8, F8A1, F8A2, F8VRJ9, F8WER4,
FA2H, FAABTP, FAAH, FAAH2, FAAP100, FAAP20, FAAP24, FABP1, FABP12, FABP2, FABP4, FABP5, FABP6, FABP7, FADD, FADS1, FADS2, FADS3, FADS6, FAF1, FAF2, FAH, FAHD1, FAHD2A, FAHD2B,
FAIM, FAIM2, FAM107A, FAM107B, FAM110A, FAM110B, FAM110C, FAM110D, FAM111A, FAM111B, FAM114A1, FAM114A2, FAM117A, FAM117B, FAM120A, FAM120A2P, FAM120AOS, FAM120B, FAM120C, FAM131A, FAM131B, FAM131C, FAM133A, FAM133B, FAM135A,
FAM135B, FAM13A, FAM13B, FAM13C, FAM149A, FAM149B1, FAM151B, FAM153A, FAM153B, FAM153CP, FAM156A, FAM161A, FAM161B, FAM162A, FAM162B, FAM163A, FAM167A, FAM167A-AS1, FAM167B, FAM168A, FAM168B, FAM169BP, FAM170A, FAM170B, FAM171A1,
FAM171B, FAM174A, FAM174B, FAM174C, FAM177A1, FAM180A, FAM180B, FAM182B, FAM184A, FAM184B, FAM185A, FAM186A, FAM186B, FAM187B, FAM193A, FAM193B, FAM194C, FAM199X, FAM204A, FAM209A, FAM20A, FAM20B, FAM20C, FAM216A, FAM216B,
FAM217A, FAM217B, FAM219A, FAM219B, FAM21D, FAM220A, FAM221A, FAM221B, FAM222A, FAM222B, FAM227A, FAM227B, FAM228B, FAM229B, FAM234A, FAM234B, FAM241A, FAM241B, FAM24A, FAM24B, FAM25G, FAM27B, FAM27C, FAM27D1, FAM32A,
FAM3A, FAM3B, FAM3C, FAM3D, FAM43A, FAM47B, FAM47E, FAM50A, FAM50B, FAM53A, FAM53B, FAM53C, FAM76A, FAM76B, FAM78A, FAM78B, FAM81A, FAM81B, FAM86B1, FAM86B2, FAM86C1P, FAM89A, FAM89B, FAM8A1, FAM91A1,
FAM9A, FAM9B, FAN1, FANCA, FANCB, FANCC, FANCD2, FANCE, FANCF, FANCG, FANCI, FANCL, FANCM, FANK1, FAP, FAR1, FAR2, FARP1, FARP2, FARS2, FARSA, FARSB, FAS, FASLG, FASN,
FASTK, FASTKD1, FASTKD2, FASTKD3, FASTKD4, FASTKD5, FAT1, FAT2, FAT3, FAT4, FAU, FAXC, FAXDC2, FBF1, FBH1, FBL, FBLIM1, FBLN1, FBLN2, FBLN5, FBLN7, FBN1, FBN2, FBRS, FBRSL1,
FBXL12, FBXL13, FBXL14, FBXL15, FBXL16, FBXL17, FBXL18, FBXL19, FBXL2, FBXL20, FBXL22, FBXL3, FBXL4, FBXL5, FBXL6, FBXL7, FBXL8, FBXL9P, FBXO10, FBXO11, FBXO16, FBXO2, FBXO21, FBXO22, FBXO25,
FBXO27, FBXO28, FBXO3, FBXO30, FBXO31, FBXO32, FBXO33, FBXO34, FBXO36, FBXO38, FBXO4, FBXO41, FBXO42, FBXO43, FBXO44, FBXO45, FBXO46, FBXO47, FBXO48, FBXO5, FBXO6, FBXO7, FBXO8, FBXO9, FBXW10,
FBXW10B, FBXW11, FBXW2, FBXW4, FBXW5, FBXW7, FBXW8, FBXW9, FCER1A, FCER1G, FCF1, FCGBP, FCGR2A, FCGR2B, FCGR3A, FCGR3B, FCGRT, FCHO1, FCHO2, FCHSD1, FCHSD2, FCMR, FCRL2, FCRL3, FCRL4,
FCRL5, FCRLA, FCRLB, FCSK, FDFT1, FDPS, FDX1, FDXR, FECH, FEM1A, FEM1B, FEM1C, FEN1, FER, FER1L6, FERD3L, FERMT1, FERMT2, FERMT3, FERRY3, FES, FETUB, FEZ1, FEZ2, FFAR2,
FFAR3, FFAR4, FGB, FGD1, FGD2, FGD3, FGD4, FGD5, FGD6, FGF1, FGF10, FGF11, FGF13, FGF19, FGF22, FGF5, FGF7, FGF9, FGFBP1, FGFBP2, FGFR1, FGFR1OP2, FGFR2, FGFR3, FGFR4,
FGFRL1, FGG, FGGY, FGL1, FGL2, FGR, FH, FHAD1, FHDC1, FHIP1A, FHIP1B, FHIP2A, FHIP2B, FHIT, FHL1, FHL2, FHL3, FHL5, FHOD1, FHOD3, FIBCD1, FIBIN, FIBP, FICD, FIG4,
FIGN, FIGNL1, FILIP1, FILIP1L, FIMP1, FIP1L1, FIRRM, FIS1, FITM1, FITM2, FIZ1, FJX1, FKBP10, FKBP11, FKBP14, FKBP15, FKBP1A, FKBP1B, FKBP1C, FKBP2, FKBP3, FKBP4, FKBP5, FKBP6, FKBP7,
FKBP8, FKBP9, FKRP, FKSG49, FKTN, FLACC1, FLAD1, FLCN, FLG, FLG2, FLI1, FLII, FLJ00104, FLJ20373, FLNA, FLNB, FLNC, FLOT1, FLOT2, FLRT1, FLRT2, FLRT3, FLT1, FLT3, FLT3LG,
FLT4, FLVCR1, FLVCR2, FLYWCH1, FLYWCH2, FMC1, FMN1, FMN2, FMNL1, FMNL2, FMNL3, FMO1, FMO2, FMO3, FMO4, FMO5, FMOD, FMR1, FN1, FN3K, FN3KRP, FNBP1, FNBP1L, FNBP4, FNDC1,
FNDC10, FNDC11, FNDC3A, FNDC3B, FNDC4, FNDC5, FNDC7, FNDC9, FNIP1, FNIP2, FNTA, FOCAD, FOLH1, FOLR1, FOLR2, FOS, FOSB, FOSL1, FOSL2, FOXA2, FOXA3, FOXC1, FOXD2, FOXD3, FOXD4,
FOXD4L1, FOXD4L3, FOXD4L4, FOXD4L5, FOXD4L6, FOXH1, FOXJ1, FOXJ2, FOXJ3, FOXK2, FOXM1, FOXN1, FOXN2, FOXN3, FOXN4, FOXO1, FOXO3, FOXO4, FOXP1, FOXP2, FOXP4, FOXQ1, FOXRED1, FOXRED2, FOXS1,
FP15737, FPGS, FPR2, FPR3, FRA10AC1, FRAS1, FRAT1, FRAT2, FREM1, FREM2, FRG1, FRG1BP, FRG2, FRG2B, FRG2C, FRK, FRMD1, FRMD3, FRMD4A, FRMD4B, FRMD5, FRMD6, FRMD7, FRMD8, FRMPD1,
FRMPD2, FRMPD4, FRRS1, FRS2, FRS3, FRY, FRYL, FRZB, FSAF1, FSCB, FSCN1, FSD1, FSD1L, FSD2, FSIP1, FSIP2, FST, FSTL1, FSTL3, FSTL4, FSTL5, FTCD, FTH1, FTL, FTMT,
FTO, FTSJ1, FTSJ3, FUBP1, FUBP3, FUCA1, FUCA2, FUNDC1, FUNDC2, FUOM, FURIN, FUS, FUT2, FUT3, FUT6, FUT7, FUT8, FUZ, FXN, FXR1, FXR2, FXYD2, FXYD3, FXYD4, FXYD5,
FXYD6, FXYD7, FYB1, FYB2, FYCO1, FYN, FYRD1, FYTTD1, FZD1, FZD10, FZD2, FZD3, FZD4, FZD6, FZD7, FZD8, FZR1, G0S2, G2E3, G3BP1, G3BP2, G5E958, G6PC1, G6PC3, G6PD,
GAA, GAB1, GAB2, GAB3, GAB4, GABARAP, GABARAPL2, GABARAPL3, GABBR2, GABPA, GABPB1, GABPB2, GABRA2, GABRA4, GABRA6, GABRB1, GABRB2, GABRE, GABRG1, GABRP, GABRQ, GABRR2, GAD1, GAD2, GADD45A,
GADD45B, GADD45GIP1, GADL1, GAK, GAL, GAL3ST4, GALC, GALE, GALK1, GALK2, GALM, GALNS, GALNT1, GALNT10, GALNT11, GALNT12, GALNT14, GALNT15, GALNT16, GALNT18, GALNT2, GALNT3, GALNT5, GALNT6, GALNT7,
GALNT8, GALNTL5, GALNTL6, GALP, GALR2, GALT, GAMT, GAN, GANAB, GANC, GAPDH, GAPDHS, GAPVD1, GAR1, GAREM1, GAREM2, GARIN1B, GARIN2, GARIN3, GARIN4, GARIN5A, GARIN5B, GARIN6, GARNL3, GARRE1,
GARS1, GART, GAS1, GAS2, GAS2L1, GAS2L2, GAS2L3, GAS6, GAS7, GAS8-AS1, GASK1A, GASK1B, GATA1, GATA2, GATA3, GATA4, GATA6, GATAD1, GATAD2A, GATAD2B, GATB, GATC, GATD1, GATD3, GATM,
GBA1, GBA2, GBE1, GBF1, GBGT1, GBP1, GBP2, GBP3, GBP4, GBP5, GBP7, GC, GCA, GCAT, GCC1, GCC2, GCDH, GCFC2, GCG, GCH1, GCHFR, GCK, GCKR, GCLC, GCLM,
GCN1, GCNT1, GCNT2, GCNT3, GCNT4, GCOM1, GCSAM, GCSAML, GCSH, GDA, GDAP1L1, GDAP2, GDE1, GDF10, GDF11, GDF15, GDF2, GDF3, GDF5, GDF5-AS1, GDF6, GDI1, GDI2, GDPD1, GDPD2,
GDPD3, GDPD5, GEM, GEMIN2, GEMIN4, GEMIN5, GEMIN6, GEMIN7, GEMIN8, GEN1, GET1, GET3, GET4, GFER, GFI1, GFM1, GFM2, GFOD1, GFOD2, GFPT1, GFPT2, GFRA1, GFRA2, GFRA3, GFRAL,
GFUS, GGA1, GGA2, GGA3, GGACT, GGCT, GGCX, GGH, GGN, GGNBP1, GGNBP2, GGPS1, GGT1, GGT5, GGT6, GGT7, GH2, GHDC, GHITM, GHR, GID4, GID8, GIGYF1, GIGYF2, GIMAP1,
GIMAP2, GIMAP4, GIMAP5, GIMAP6, GIMAP7, GIMAP8, GIN1, GINM1, GINS1, GINS2, GINS3, GINS4, GIPC1, GIPC2, GIPC3, GIPR, GIT1, GIT2, GJA1, GJA10, GJA5, GJA9, GJB1, GJB2, GJB3,
GJB4, GJB5, GJB6, GJC3, GJD2, GJD3, GJD4, GK, GK5, GKAP1, GLA, GLB1, GLB1L, GLB1L2, GLB1L3, GLCCI1, GLCE, GLDN, GLE1, GLG1, GLI2, GLI3, GLIPR1, GLIPR1L2, GLIPR2,
GLIS1, GLIS2, GLIS3, GLMN, GLMP, GLO1, GLOD4, GLP1R, GLP2R, GLRA1, GLRX, GLRX2, GLRX3, GLRX5, GLS, GLS2, GLT1D1, GLT6D1, GLT8D1, GLT8D2, GLTP, GLUD1, GLUD2, GLUL, GLYATL1,
GLYATL2, GLYATL3, GLYCTK, GLYR1, GM2A, GMCL1, GMDS, GMEB1, GMEB2, GMFB, GMFG, GMIP, GMNC, GMNN, GMPPA, GMPPB, GMPR, GMPR2, GMPS, GNA11, GNA12, GNA13, GNA14, GNA15, GNAI1
